Gene set: progenitor
Species: Homo sapiens
Database: Harmonizome dataset GeneRIF Biological Term Annotations
Set type: biological term
Association: gene-biological term associations from literature-supported statements describing functions of genes
Measurement: association by literature curation

Genes (563):
NCR3, IL6, EPHA2, PBX1, MIR499A, FANCC, BCR, SUFU, H3-4, MYC, LILRA2, ESR1, CD14, SOX2, ACTA2, GMNN, GDNF, YAP1, RPS19, MLF1, ANXA2, ETS1, HDAC7, TP53, PTK7,
IFNA1, GPX1, GNAS, RB1, FIP1L1, PIM1, GJA1, STAT5B, KCNA3, PTGIS, BAX, SP7, C3AR1, CKAP2L, RAC1, NOX4, AKT1, CCR5, IL18, ICAM1, BBC3, MTOR, PRKCB, ITGB1, ADORA3,
S1PR4, WDR5, F2, ATR, ABCB5, GH1, COL15A1, STIL, SMAD4, UCHL1, CDX2, SALL4, MAPK7, WNT9B, SLC1A3, MAOB, FHL2, REST, TNFSF10, CASP3, DKK1, PRMT1, EGFR, HAS1, CYBB,
KRT5, MSR1, SRRD, TNFSF11, IFNB1, RUNX3, DMPK, TNFRSF11B, APP, MIR1-1, GSX2, CX3CR1, MIR17, HP, HSPA9, JAG1, DPT, ANGPTL2, DCC, FUT4, IKZF1, MIR299, CAMP, MAPK14, DICER1,
WT1, PAFAH1B1, TLR3, ENG, IGF2, PAPPA, SPDEF, IFNA2, ATAD3A, MIR221, CDH5, NCR1, BCL2L1, LILRB2, ALCAM, LILRB1, EEF1A2, CYP19A1, HAS3, PF4, PDGFRA, JAM3, MIR31, MAP4K4, NPPB,
FAS, RELA, BDNF, PTCH1, PTPRC, CXCL10, BCL2L11, RAC2, CCND2, DBNL, MIR21, TEK, KLF4, PIGA, VCAM1, KLF1, RAPGEF3, TNFAIP3, HOXC6, MIR764, RASEF, SHH, TP63, GATA2, NEWENTRY,
IL10, PTEN, UCN, TSLP, CLEC11A, OSR1, TGFA, EPO, MDM2, CSF1, PLAUR, TLR2, FABP7, GREM1, CCN3, ADRB2, NRG1, BMP4, IGF2R, ERG, PDGFD, IL4, CD55, IGFBP5, SPP1,
TNFRSF1A, DMBT1, TNFRSF1B, GAS6, FGFR1, RHOA, ITGA4, CTNNB1, IFNG, THY1, GFAP, GLI1, TGFB1, CHEK1, MAFB, ZNF750, PRAME, CD274, EDN1, MIR130A, CALCA, ZNF24, HOXA10, RUNX1, LILRB3,
PPARG, ROCK1, ADORA2A, ITGAM, CDCP1, FKBP5, CD24, MMP9, THBD, CKLF, ABCG2, BIRC5, CDH2, GLRB, SOX4, KDR, SLC8A1, PAX5, COL4A1, ILK, MYB, CD163, CSF3R, TET2, PML,
MAPK8, DYRK3, MET, RXRA, FLT3LG, NACA, HNF1B, NR4A3, HOXC4, PRMT6, PADI4, TYMP, NKX2-2, RARA, ASPM, LGR5, CRYAB, ITGB5, PAK1, DNM3, F11R, CTSK, CXCR3, MCAM, FOXM1,
NFE2, GRHL1, CD34, PTGER3, ST2, COL1A1, HAS2, PIK3R6, PLCB2, NR2F2, DNMT1, PDCD1, GATA1, GATA3, NNAT, PIK3CG, MPL, PTH, GAB2, CCL11, FLT4, PPARA, NF1, MIR16-2, TCF4,
GRIA2, FMR1, MGMT, STAT5A, SDF4, NUMB, GPI, YY1, JAK2, MAPK3, CYSLTR1, IGFBP2, BMPR1B, SARAF, MSRA, HOXA9, RELN, LEP, RECK, CXCL8, FGF7, EGF, VEGFA, ANGPT1, GLRA2,
MMP14, FGF2, SPARC, IPO13, IGFBP4, PIK3CA, EIF4EBP1, TRPV4, LEPR, LMX1A, ITGB4, PAX6, ARIH2, NCF1, CDC42, FOXJ2, FLT1, STUB1, CD36, SPIB, IL24, NSD2, ANG, MSI1, NCR2,
CXCR2, ANGPT2, ITGA5, LAMA1, EOMES, RUNX1T1, SIX3, OLIG2, ACKR3, SEMA7A, BMI1, CNR1, DNAJC2, EWSR1, GRM3, TAC1, CXADR, VIM, AQP3, IGF1, KRAS, FGF3, DISC1, CTSL, MIR1225,
UBC, CRP, CXCR4, LILRB4, MIR1915, ADM, PSEN1, SERPINE1, APEX1, ITGA6, NRBP2, EZR, ZBTB16, SIRT1, MIR34A, SELPLG, FCER1A, BMP6, CDKN2C, PTPN11, IL33, RBPJ, CX3CL1, KIT, SLC6A3,
FANCL, NOTCH1, NOG, PLAU, ARHGEF4, PTGER1, KLRK1, RPS14, GZMB, RPS6KA6, SYK, CD44, AR, GSK3B, HSPA1A, DKC1, HOXB4, FLT3, LAMA4, BMP7, CD109, CD276, BGLAP, CDH1, HDAC1,
FOXA2, MIR9-1, EPOR, MIR376A1, CASR, POU5F1, NPM1, IL1B, PTAFR, MMP2, CALD1, PKD1, APOE, FGFR2, FASLG, FN1, SPHK1, FBXO7, ADORA2B, KCTD8, TERT, CASP8, DCN, HRH4, CREB1,
MIR126, FGF4, MIR155, SOD1, BRAF, PPP4C, AMOT, PBK, CDA, MIR210, FGF20, MAP4K1, SOX9, THBS1, IL3, TFAP2C, DPP4, STAT3, LFNG, DPY30, GRM5, GBP1, CDKN2A, CCN5, SFRP1,
TNF, C3, HRAS, TGFBR2, BRCA1, CDKN1A, ASCL2, ESR2, PRDM1, CD7, FOXO3, ITGB2, NCF2, CHMP1A, PGR, HGF, FLI1, NES, MMP3, IL11, CDKN1B, ATF2, SLC6A4, ABCB1, RGS1,
GFI1, BTG2, F2R, ALPL, WNT1, KITLG, VHL, IL32, SELL, EREG, S100B, TLR4, LAMA5, MUC1, CSPG4, RUNX2, MLH1, CNTNAP2, TERF2, GCG, PDCD6, ABL1, PGF, HTR2A, SNCA,
E2F6, LIF, SOX17, AQP1, CD28, MECOM, CCL2, NCAM1, KMT2D, JAM2, CSF3, WNT3, CD27, CXCL12, MNDA, HMGB1, EPHA4, MIR302A, BCL2, HCLS1, PHOX2B, TH, FUS, PAX7, SPRY1,
SATB1, PAX2, THPO, MAPK1, CCN1, OLR1, TWIST1, NOS3, BMP2, RPL11, ASCL1, FOXO4, HBB, DCT, LMO2, SELE, TNFSF12, IL5, TF, VDR, HES1, SMAD2, GLUL, BIRC2, NTF3,
PDGFRB, VSX2, DLK1, MT2A, MIR16-1, ANGPTL3, PDGFB, HIF1A, PROM1, HBG1, POU2F3, KLF2, AHR
